Transcription factor: TOP1 (DNA topoisomerase I) (part 2 of 3)
Species: Homo sapiens
Database: TFLink, small- and large-scale evidence

Targets, continued:
GOLM2 GOLPH3 GOLPH3L GOLT1A GOLT1B GON7 GOPC GORAB GORASP2 GOSR1 GOSR2 GOT1 GOT2 GPAA1 GPALPP1 GPAM GPANK1 GPAT4 GPATCH1 GPATCH11 GPATCH2 GPATCH3 GPATCH4 GPBP1 GPBP1L1
GPC2 GPD1 GPD1L GPD2 GPER1 GPI GPN2 GPN3 GPNMB GPR107 GPR108 GPR137 GPR137C GPR146 GPR156 GPR157 GPR158 GPR160 GPR161 GPR162 GPR17 GPR176 GPR19 GPR21 GPR37
GPR37L1 GPR39 GPR87 GPRC5A GPRC5C GPRIN2 GPS2 GPSM2 GPX1 GPX8 GRAMD1B GRAMD1C GRAMD2B GRB14 GRB2 GRB7 GRHL2 GRHL3 GRHPR GRIFIN GRIK4 GRIN2B GRK2 GRK3 GRK4
GRK6 GRM4 GRM8 GRN GRPEL2 GRPR GRSF1 GRWD1 GSAP GSDMD GSE1 GSK3B GSKIP GSPT1 GSS GSTA4 GSTCD GSTK1 GSTO1 GSTO2 GSTZ1 GTF2A2 GTF2B GTF2E2 GTF2F1
GTF2F2 GTF2H1 GTF2H3 GTF2H4 GTF2I GTF2IRD1 GTF3C1 GTF3C2 GTF3C3 GTF3C4 GTF3C5 GTF3C6 GTPBP1 GTPBP10 GTPBP3 GTPBP4 GTPBP8 GTSE1 GTSF1 GUCD1 GUF1 GULP1 GXYLT1 GYG1 GYS1
GZF1 H1-2 H2AC11 H2AC12 H2AC18 H2AC20 H2AC25 H2AC4 H2AC6 H2AC7 H2AX H2AZ2 H2BC11 H2BC12 H2BC13 H2BC14 H2BC15 H2BC17 H2BC18 H2BC21 H2BC26 H2BC4 H2BC5 H3-3A H3C1
H4C1 H6PD HAAO HABP4 HACD1 HACD2 HACD3 HACE1 HACL1 HADH HADHA HADHB HAP1 HAPLN1 HAPLN2 HAPLN3 HAPSTR1 HARBI1 HARS1 HARS2 HAS2 HAS3 HASPIN HAT1 HAUS1
HAUS2 HAUS3 HAUS4 HAUS5 HAUS6 HAUS8 HAVCR2 HAX1 HBE1 HBEGF HBG2 HBP1 HBS1L HCFC1R1 HCFC2 HCN3 HDAC1 HDAC11 HDAC4 HDAC5 HDAC6 HDAC7 HDAC9 HDDC2 HDGF
HDGFL2 HDHD2 HDHD3 HDHD5 HDLBP HEATR1 HEATR5A HEATR5B HEATR6 HEBP2 HECA HECTD1 HECTD3 HECW1 HECW2 HEG1 HELB HELLS HELQ HELZ HEMK1 HEMK2 HERC1 HERC3 HERC5
HERC6 HERPUD1 HERPUD2 HES1 HES7 HESX1 HEXA HEXB HEXD HEXIM1 HEXIM2 HEYL HFE HFM1 HGH1 HHAT HHIP HIBADH HIBCH HIC1 HID1 HIF1AN HIGD1A HIGD2A HIGD2B
HIKESHI HILPDA HINFP HINT1 HINT2 HINT3 HIP1 HIPK1 HIPK3 HIRA HIVEP1 HJURP HJV HK2 HLA-A HLA-B HLA-C HLA-DMA HLA-DRA HLA-F HLCS HM13 HMCES HMCN1 HMG20A
HMG20B HMGA1 HMGA2 HMGB1 HMGB2 HMGCR HMGN1 HMGN4 HMGXB3 HMGXB4 HMMR HMOX1 HMOX2 HMSD HNF4G HNRNPA1 HNRNPA2B1 HNRNPA3 HNRNPAB HNRNPC HNRNPD HNRNPF HNRNPH1 HNRNPH3 HNRNPK
HNRNPL HNRNPLL HNRNPM HNRNPR HNRNPUL1 HNRNPUL2 HNRNPUL2-BSCL2 HOGA1 HOMER1 HOMER2 HOMEZ HOOK2 HOOK3 HOXA1 HOXA13 HOXA9 HOXB6 HOXB9 HOXD8 HPCAL1 HPCAL4 HPF1 HPGD HPS1 HPS3
HPS4 HPS5 HPX HRAS HRCT1 HRH1 HRK HROB HS2ST1 HS3ST1 HS3ST3B1 HS3ST5 HSBP1 HSBP1L1 HSD11B1L HSD11B2 HSD17B10 HSD17B11 HSD17B12 HSD17B14 HSD3B7 HSDL1 HSDL2 HSF1 HSF2
HSF2BP HSH2D HSP90AA1 HSP90B1 HSPA12A HSPA13 HSPA14 HSPA1A HSPA1B HSPA4 HSPA4L HSPA5 HSPA6 HSPA8 HSPA9 HSPB1 HSPB6 HSPB9 HSPBAP1 HSPBP1 HSPD1 HSPE1 HSPE1-MOB4 HSPH1 HTD2
HTR5A HTR7 HTRA2 HUS1 HYAL3 HYCC2 HYI HYKK HYPK IAH1 IBA57 IBTK ICA1L ICAM3 ID1 ID2 ID3 IDH1 IDH2 IDH3A IDH3B IDI1 IDNK IER3IP1 IER5
IER5L IFI30 IFI6 IFIH1 IFIT5 IFNAR1 IFNAR2 IFNGR1 IFNLR1 IFRD1 IFRD2 IFT122 IFT140 IFT172 IFT22 IFT27 IFT38 IFT46 IFT52 IFT54 IFT56 IFT57 IFT70A IFT74 IFT80
IGDCC4 IGF2BP2 IGFBP3 IGFL4 IGHMBP2 IGLV1-36 IGLV1-40 IGLV1-47 IGLV1-51 IGLV2-33 IGLV3-19 IGLV3-32 IGLV4-69 IGLV6-57 IGLV9-49 IGSF11 IK IKBKB IKBKE IKZF2 IKZF3 IKZF4 IKZF5 IL11RA IL12A
IL12B IL15 IL15RA IL17RB IL17RC IL17RD IL18 IL18R1 IL1RAP IL20 IL20RA IL23A IL34 IL4I1 IL5 IL5RA IL6 IL6R IL6ST IL7 ILDR2 ILF2 ILF3 ILKAP ILRUN
IMMP1L IMMP2L IMMT IMPA1 IMPA2 IMPACT IMPDH1 IMPDH2 IMPG1 INAFM1 INAVA INCA1 ING1 ING3 ING4 ING5 INHBA INHBE INIP INKA1 INKA2 INO80 INO80B INO80B-WBP1 INO80C
INPP1 INPP4A INPP4B INPP5B INPP5E INPP5F INPPL1 INSIG2 INSL6 INSR INSYN2B INTS1 INTS10 INTS11 INTS12 INTS13 INTS14 INTS15 INTS2 INTS3 INTS4 INTS5 INTS6 INTS7 INTS8
INTS9 INTU INVS IP6K1 IP6K2 IP6K3 IPO4 IPO5 IPO8 IPPK IQCB1 IQCE IQCH IQCN IQGAP1 IQGAP3 IQSEC1 IQSEC2 IRAK1BP1 IREB2 IRF1 IRF2 IRF2BP2 IRF3 IRF5
IRF6 IRF7 IRGQ IRX5 ISCA2 ISCU ISG20 ISG20L2 ISL1 ISL2 ISLR2 ISM1 ISOC1 IST1 ISY1 ITCH ITFG2 ITGA1 ITGA10 ITGA3 ITGA7 ITGA9 ITGAE ITGAL ITGAV
ITGB1 ITGB3 ITGB3BP ITGB5 ITGB8 ITIH3 ITIH4 ITLN2 ITM2C ITPKA ITPKC ITPR1 ITPR2 ITPRID2 ITPRIP ITPRIPL1 ITSN1 IVD IVNS1ABP IWS1 IZUMO4 JADE2 JAG1 JAK2 JARID2
JKAMP JMJD1C JMJD4 JMJD6 JMY JOSD1 JPT1 JPT2 JRK JRKL JSRP1 JTB JUNB JUP KANK1 KANSL1 KANSL2 KANSL3 KARS1 KAT2A KAT2B KAT6A KAT7 KAT8 KATNA1
KATNB1 KATNBL1 KATNIP KAZALD1 KBTBD2 KBTBD3 KBTBD4 KBTBD6 KBTBD7 KCMF1 KCNAB1 KCNAB2 KCNB1 KCNC3 KCNH1 KCNH3 KCNIP2 KCNIP3 KCNJ11 KCNJ13 KCNJ5-AS1 KCNK1 KCNK13 KCNK6 KCNK7
KCNMB4 KCNN3 KCNQ2 KCNS3 KCNT1 KCP KCTD1 KCTD10 KCTD12 KCTD14 KCTD15 KCTD16 KCTD18 KCTD2 KCTD20 KCTD5 KCTD6 KCTD7 KDELR2 KDF1 KDM1A KDM2A KDM2B KDM3A KDM3B
KDM4A KDM4B KDM4C KDM4D KDM5A KDM5B KDM5D KDM7A KDM8 KDSR KEAP1 KGD4 KHDC4 KHDRBS1 KHDRBS3 KHK KHNYN KIAA0319 KIAA0513 KIAA0586 KIAA0753 KIAA0825 KIAA0930 KIAA1143 KIAA1191
KIAA1328 KIAA1586 KIAA1671 KIAA1958 KIAA2013 KICS2 KIF11 KIF13A KIF14 KIF15 KIF16B KIF18A KIF18B KIF20A KIF20B KIF21A KIF22 KIF23 KIF26A KIF27 KIF2A KIF2C KIF3A KIF3C KIF4A
KIFAP3 KIFBP KIFC1 KIFC2 KIFC3 KITLG KIZ KLC3 KLF11 KLF13 KLF14 KLF6 KLF9 KLHDC10 KLHDC2 KLHDC3 KLHDC4 KLHDC8B KLHL11 KLHL17 KLHL20 KLHL21 KLHL23 KLHL24 KLHL26
KLHL27 KLHL28 KLHL3 KLHL35 KLHL36 KLHL7 KLHL9 KLK10 KLK6 KLLN KLRC4-KLRK1 KLRG1 KLRK1 KMT2B KMT2C KMT2D KMT2E KMT5B KMT5C KNL1 KNSTRN KNTC1 KPNA2 KPNA4 KPNA5
KPNB1 KPTN KRABD2 KRABD3 KRABD5 KRAS KRCC1 KREMEN1 KRIT1 KRR1 KRT15 KRT7 KRT8 KRTAP5-5 KRTCAP2 KRTDAP KSR1 KSR2 KTN1 KYAT1 KYAT3 L2HGDH L3HYPDH L3MBTL1 L3MBTL3
LACTB2 LAD1 LAG3 LAMA3 LAMB1 LAMB2 LAMB3 LAMC1 LAMC2 LAMP3 LAMTOR1 LAMTOR2 LAMTOR3 LAMTOR4 LAMTOR5 LANCL1 LANCL2 LAPTM4B LARP1 LARP1B LARP4 LARP7 LARS1 LARS2 LASP1
LAT2 LATS2 LBHD1 LBR LBX2 LCA5 LCA5L LCE3A LCLAT1 LCMT2 LCORL LDAH LDHA LDHB LDHD LDLRAD3 LEFTY1 LEKR1 LEMD2 LEMD3 LENG1 LENG8 LEO1 LEPR LEPROT
LEPROTL1 LETM2 LETMD1 LFNG LGALS3BP LGALS4 LGALS8 LGALSL LGI3 LGI4 LGMN LGR4 LGR6 LHB LHFPL5 LHPP LHX6 LIAS LIAT1 LIG3 LIG4 LIMA1 LIMCH1 LIMD1 LIMD2
LIMK1 LIMS1 LIMS2 LIN52 LIN54 LIN7C LINGO1 LINS1 LIPA LIPT1 LIPT2 LIX1 LLGL2 LLPH LMAN1L LMAN2 LMAN2L LMBR1 LMBRD1 LMBRD2 LMF1 LMNA LMNB1 LMNB2 LMO1
LMO2 LMO4 LMO7 LMTK2 LMTK3 LMX1B LNP1 LNPEP LNPK LNX2 LOC400499 LONP1 LONP2 LOXHD1 LOXL2 LPAR2 LPAR3 LPCAT2 LPCAT3 LPCAT4 LPGAT1 LPIN3 LPO LPXN LRAT
LRATD2 LRBA LRCH3 LRFN2 LRFN3 LRFN4 LRG1 LRIF1 LRIG1 LRIG2 LRP10 LRP11 LRP12 LRP2BP LRP3 LRP4 LRP6 LRPPRC LRR1 LRRC1 LRRC10B LRRC14 LRRC27 LRRC28 LRRC37A3
LRRC37B LRRC40 LRRC45 LRRC46 LRRC47 LRRC49 LRRC56 LRRC57 LRRC58 LRRC59 LRRC73 LRRC8A LRRC8C LRRC8D LRRC8E LRRD1 LRRFIP1 LRRIQ3 LRRN4 LRRTM2 LRRTM3 LRTM2 LRWD1 LSG1 LSM1
LSM10 LSM11 LSM14A LSM14B LSM2 LSM4 LSM5 LSM6 LSM7 LSM8 LSP1 LSR LTA4H LTAP1 LTBP1 LTBP2 LTBP4 LTBR LTC4S LTK LTN1 LTO1 LTV1 LUC7L LUC7L2
LUC7L3 LUM LURAP1L LUZP1 LXN LY6G5C LYAR LYN LYNX1 LYPD3 LYPD5 LYPLA1 LYPLA2 LYPLAL1 LYRM1 LYRM2 LYRM7 LYRM9 LYSET LYSMD2 LYSMD3 LZIC LZTFL1 LZTR1 LZTS1
LZTS2 M1AP M6PR MACC1 MACF1 MACIR MACO1 MACROD1 MAD1L1 MAD2L1 MADCAM1 MAEA MAF1 MAFA MAFG MAGED2 MAGEF1 MAGOH MAGOHB MAGT1 MAIP1 MAK MAK16 MAL2 MALL
MALSU1 MAML1 MAML2 MAN1A1 MAN1A2 MAN2A2 MAN2C1 MANBA MANBAL MANEA MANEAL MAP1A MAP1B MAP1LC3B MAP2 MAP2K1 MAP2K2 MAP2K3 MAP2K4 MAP2K5 MAP2K7 MAP3K1 MAP3K10 MAP3K11 MAP3K12
MAP3K13 MAP3K14 MAP3K21 MAP3K3 MAP3K4 MAP3K5 MAP3K6 MAP3K7 MAP3K8 MAP4 MAP4K1 MAP4K2 MAP4K4 MAP4K5 MAP7 MAPDA MAPK1 MAPK10 MAPK13 MAPK14 MAPK1IP1L MAPK3 MAPK4 MAPK6 MAPK7
MAPK8 MAPKAP1 MAPKAPK2 MAPKAPK3 MAPKAPK5 MAPKBP1 MAPRE2 MAPT MARCHF10 MARCHF3 MARCHF4 MARCHF6 MARCHF7 MARCHF8 MARCKS MARK1 MARK2 MARK3 MARK4 MARS1 MARS2 MARVELD1 MARVELD2 MASP2 MAST3
MAST4 MASTL MAT2A MAT2B MATCAP2 MATN1 MATN2 MATR3 MAU2 MAVS MAX MAZ MB MBD1 MBD3 MBD3L1 MBD4 MBD5 MBD6 MBLAC2 MBNL1 MBNL2 MBOAT1 MBTPS1 MBTPS2
MC1R MC3R MC4R MC5R MCAT MCC MCCC1 MCCC2 MCEE MCF2L2 MCFD2 MCL1 MCM2 MCM3AP MCM7 MCM8 MCM9 MCMBP MCMDC2 MCOLN1 MCOLN3 MCRIP1 MCRIP2 MCRS1 MCTP2
MCU MCUB MDC1 MDFI MDFIC MDH1 MDH1B MDH2 MDK MDM2 MDN1 MDP1 ME1 MEA1 MEAF6 MECOM MED11 MED12L MED13 MED13L MED14 MED15 MED17 MED19 MED20
MED23 MED24 MED29 MED30 MED4 MED6 MED8 MEF2A MEF2C MEF2D MEGF6 MEGF8 MEGF9 MEIG1 MEIS2 MELK MEMO1 MEN1 MEPCE MERTK MESP1 MET METAP1 METAP1D METAP2
METRNL METTL13 METTL15 METTL16 METTL17 METTL18 METTL21A METTL22 METTL23 METTL25 METTL25B METTL26 METTL27 METTL2A METTL2B METTL5 METTL8 MEX3B MEX3C MFAP2 MFAP3L MFGE8 MFN1 MFN2 MFNG
MFSD1 MFSD11 MFSD12 MFSD8 MGA MGAT2 MGAT3 MGAT4A MGAT4B MGAT5 MGAT5B MGLL MGME1 MGMT MGRN1 MGST1 MGST2 MGST3 MIA2 MIB1 MIB2 MICAL2 MICAL3 MICB MICOS10
MICOS10-NBL1 MICOS13 MICU2 MICU3 MID1 MIDEAS MIDN MIEF1 MIER1 MIF4GD MIGA1 MIGA2 MIIP MIMS1 MINDY1 MINDY2 MINK1 MIOS MIOX MIPEP MIPOL1 MIR1915HG MIR9-1HG MIS12 MIS18A
MIS18BP1 MISFA MISO1 MISP3 MITD1 MIX23 MKKS MKLN1 MKNK1 MKNK2 MKRN1 MKRN2 MKRN3 MKS1 MLEC MLF1 MLF2 MLH1 MLKL MLLT10 MLLT3 MLPH MLST8 MLX MMAA
MMADHC MMD MMP10 MMP11 MMP16 MMP24OS MMP28 MMP7 MMRN1 MMS19 MMS22L MMUT MN1 MNAT1 MND1 MNT MOAP1 MOB1A MOB1B MOB3A MOB3B MOB4 MOCS2 MOK MON1A
MON2 MORF4L1 MORN2 MORN5 MOSPD3 MOV10L1 MPC1 MPC2 MPHOSPH10 MPHOSPH6 MPHOSPH9 MPI MPLKIP MPND MPO MPP2 MPP7 MPPE1 MPV17 MPV17L2 MPZ MPZL1 MPZL2 MR1 MRAP2
MRAS MRC2 MRE11 MRFAP1L1 MRM1 MRM2 MRM3 MRNIP MRO MROH1 MROH6 MROH8 MRPL1 MRPL10 MRPL11 MRPL12 MRPL13 MRPL15 MRPL16 MRPL17 MRPL21 MRPL22 MRPL24 MRPL27 MRPL3
MRPL30 MRPL32 MRPL33 MRPL34 MRPL35 MRPL38 MRPL39 MRPL4 MRPL40 MRPL41 MRPL43 MRPL44 MRPL45 MRPL46 MRPL48 MRPL49 MRPL50 MRPL51 MRPL53 MRPL57 MRPL58 MRPS11 MRPS12 MRPS14 MRPS15
MRPS16 MRPS17 MRPS18B MRPS18C MRPS21 MRPS22 MRPS23 MRPS24 MRPS27 MRPS28 MRPS31 MRPS33 MRPS35 MRPS5 MRPS6 MRPS7 MRPS9 MRRF MRS2 MRTFA MRTFB MS4A6E MSANTD2 MSANTD4 MSH2
MSH3 MSH4 MSH5 MSI2 MSLN MSMP MSRA MSRB1 MSRB3 MST1R MSTO1 MSX2 MT-ATP6 MT-ATP8 MT-CO1 MT-CYB MT-ND1 MT-ND2 MT-ND5 MT-ND6 MT1F MT1X MT2A MTA1 MTA2
MTAP MTARC2 MTBP MTCH1 MTCH2 MTCL1 MTCL2 MTCP1 MTDH MTERF1 MTERF2 MTERF3 MTERF4 MTF1 MTF2 MTFP1 MTFR1 MTFR1L MTFR2 MTG1 MTG2 MTHFD1 MTHFD1L MTHFD2 MTHFD2L
MTHFS MTHFSD MTIF2 MTIF3 MTLN MTMR10 MTMR11 MTMR12 MTMR14 MTMR2 MTMR3 MTMR4 MTMR9 MTO1 MTOR MTPN MTR MTRES1 MTREX MTRF1 MTRF1L MTRFR MTSS1 MTTP MTUS1
MTUS2 MTX1 MUC1 MUC13 MUCL1 MUL1 MUS81 MVB12A MVD MVK MVP MXD1 MXI1 MXRA7 MXRA8 MYADM MYBBP1A MYBL1 MYC MYCBP MYCBP2 MYD88 MYG1 MYH10 MYH15
MYH9 MYL11 MYL12B MYL6B MYNN MYO10 MYO15B MYO18A MYO19 MYO1B MYO1D MYO1E MYO5A MYO5B MYO5C MYO7A MYO9A MYO9B MYOF MYOM1 MYORG MYPN MYSM1 MZT2A MZT2B
N4BP1 NAA15 NAA16 NAA25 NAA30 NAA35 NAA38 NAA40 NAA50 NAA60 NAA80 NAAA NAB2 NABP1 NABP2 NACA NACC2 NADK NAE1 NAF1 NAGA NAGK NAGLU NAIP NAMPT
NANOS1 NANP NANS NAP1L4 NAPA NAPB NAPEPLD NAPG NARF NARS1 NARS2 NASP NAT10 NATD1 NAV1 NAXE NBAS NBEAL1 NBN NBPF1 NBPF11 NBPF3 NBR1 NCALD NCAM1
NCAPD2 NCAPD3 NCAPG NCAPG2 NCAPH NCBP1 NCBP2 NCBP2AS2 NCBP3 NCDN NCEH1 NCK1 NCKAP1 NCKIPSD NCMAP NCOA1 NCOA2 NCOA3 NCOA4 NCOA5 NCOA7 NCOR1 NCOR2 NDC80 NDEL1
NDFIP1 NDFIP2 NDNF NDRG1 NDRG3 NDRG4 NDST1 NDST2 NDST3 NDUFA10 NDUFA12 NDUFA13 NDUFA2 NDUFA3 NDUFA5 NDUFA6 NDUFA8 NDUFA9 NDUFAF1 NDUFAF3 NDUFAF4 NDUFAF5 NDUFAF6 NDUFAF7 NDUFB1
NDUFB10 NDUFB2 NDUFB5 NDUFB6 NDUFB8 NDUFB9 NDUFC1 NDUFC2 NDUFC2-KCTD14 NDUFS2 NDUFS3 NDUFS4 NDUFS5 NDUFS6 NDUFS7 NDUFS8 NDUFV1 NDUFV2 NDUFV3 NEBL NECAB2 NECAP1 NECAP2 NECTIN1 NECTIN2
NEDD1 NEDD4 NEDD4L NEDD8 NEDD8-MDP1 NEDD9 NEIL1 NEIL2 NEIL3 NEK1 NEK10 NEK11 NEK2 NEK3 NEK4 NEK6 NEK7 NEK8 NEK9 NELFA NELFCD NELFE NEMF NEMP1 NEMP2
NEO1 NES NET1 NEU1 NEU3 NEURL2 NEURL3 NEURL4 NF1 NF2 NFAT5 NFATC2IP NFATC3 NFATC4 NFE2 NFE2L2 NFE2L3 NFIA NFIB NFIC NFIL3 NFKB1 NFKB2 NFKBIB NFKBID
NFKBIL1 NFKBIZ NFRKB NFS1 NFU1 NFXL1 NFYA NFYC NGDN NGEF NGFR NGLY1 NGRN NHEJ1 NHERF1 NHERF4 NHLRC3 NHSL3 NIBAN2 NICOL1 NID2 NIN NIPA1 NIPA2 NIPAL1
NIPAL2 NIPBL NIPSNAP1 NIPSNAP2 NIT1 NIT2 NKAIN1 NKAIN3 NKAIN4 NKAPD1 NKIRAS1 NKIRAS2 NKRF NKTR NKX2-1 NKX3-2 NLE1 NLGN1 NLRC5 NLRP1 NLRP14 NLRX1 NMD3 NME1 NME2
NME6 NME7 NMNAT1 NMNAT3 NMRAL1 NMRK1 NMT1 NMU NNMT NOA1 NOAZFP NOB1 NOC3L NOCT NOD1 NOL11 NOL12 NOL3 NOL4L NOL6 NOL7 NOL8 NOL9 NOLC1 NOP10
NOP14 NOP16 NOP2 NOP56 NOP58 NOP9 NOPCHAP1 NOS1AP NOS3 NOSIP NOTCH1 NOX5 NPAT NPB NPC1 NPC2 NPDC1 NPHP4 NPHS1 NPLOC4 NPM1 NPM3 NPNT NPPB NPR1
NPR3 NPRL2 NPTN NQO1 NQO2 NR1D1 NR1H2 NR1H3 NR2C1 NR2C2 NR2C2AP NR2F1 NR2F2 NR3C1 NR3C2 NR4A2 NR4A3 NR6A1 NRBF2 NRDC NRDE2 NREP NRF1 NRG2 NRN1
NRN1L NRP1 NRP2 NRSN2 NRTN NRXN1 NSA2 NSD2 NSD3 NSFL1C NSG2 NSL1 NSMAF NSMCE1 NSMCE2 NSMCE3 NSMCE4A NSRP1 NSUN2 NSUN3 NSUN4 NSUN5 NSUN6 NT5C2 NT5C3A
NT5DC1 NT5DC3 NT5E NT5M NTAN1 NTAQ1 NTF3 NTHL1 NTMT1 NTN3 NTN4 NTPCR NTRK1 NTSR1 NUAK2 NUB1 NUBPL NUCB2 NUCLEOLIN NUDC NUDCD1 NUDCD2 NUDCD3 NUDT1 NUDT12
NUDT15 NUDT16 NUDT17 NUDT19 NUDT3 NUDT6 NUDT8 NUDT9 NUF2 NUFIP1 NUFIP2 NUMA1 NUMBL NUP107 NUP133 NUP153 NUP155 NUP160 NUP188 NUP205 NUP214 NUP35 NUP37 NUP42 NUP43
NUP50 NUP54 NUP58 NUP62 NUP85 NUP88 NUP93 NUP98 NUS1 NUSAP1 NUTM1 NVL NWD1 NXF1 NXN NXPE3 NXT1 NYAP1 NYAP2 OARD1 OAS1 OAS3 OASL OAT OAZ1
OAZ2 OCIAD1 OCIAD2 OCLN ODAD1 ODAD4 ODC1 ODF2 ODF2L ODR4 OGA OGDH OGFOD1 OGFOD2 OGFOD3 OGFR OGFRL1 OGT OIP5 OLA1 OLFM1 OLFM2 OLFML2A OLFML2B OLFML3
OMA1 OOEP OPA1 OPLAH OPN1SW OPN3 OR51B5 OR51D1 OR51Q1 OR8A1 ORAI3 ORC1 ORC2 ORC3 ORC4 ORC5 ORC6 ORMDL1 ORMDL3 OS9 OSBP OSBP2 OSBPL10 OSBPL11 OSBPL1A
OSBPL2 OSBPL3 OSBPL5 OSBPL7 OSBPL8 OSCAR OSCP1 OSGEPL1 OSGIN1 OSGIN2 OSMR OSR2 OST4 OSTF1 OTOF OTUD1 OTUD3 OTUD4 OTUD6B OTUD7B OVCA2 OXCT1 OXR1 OXSM OXSR1
OXTR P2RX5 P2RY11 P3H1 P3H2 P3H4 P4HA1 PA2G4 PAAF1 PAAT PABIR1 PABIR2 PABIR3 PABPC1 PABPC4 PABPN1 PACRGL PACS1 PACS2 PACSIN2 PACSIN3 PAF1 PAFAH2 PAIP1 PAIP2
PAK1 PAK1IP1 PAK2 PAK4 PAK6 PALB2 PALLD PALM PALM3 PALS1 PAM PAN2 PAN3 PANK2 PANK3 PANX1 PAPLN PAPOLG PAPSS1 PAQR3 PAQR4 PAQR8 PARK7 PARL PARM1
PARN PARP1 PARP11 PARP14 PARP16 PARP2 PARP3 PARP8 PARP9 PARPBP PARS2 PARVA PARVB PATL1 PATL2 PATZ1 PAWR PAX4 PAX6 PAXBP1 PAXIP1 PBDC1 PBK PBRM1 PBX1
PBX2 PBX3 PBX4 PBXIP1 PC PCBD2 PCBP1 PCBP2 PCBP3 PCBP4 PCCA PCCB PCDH1 PCDHAC1 PCDHAC2 PCDHGA10 PCED1A PCED1B PCGF3 PCGF5 PCID2 PCIF1 PCLAF PCLO PCM1
PCMTD1 PCMTD2 PCNA PCNP PCNX1 PCNX2 PCNX3 PCNX4 PCOLCE2 PCP4 PCSK1 PCSK5 PCSK6 PCSK7 PCSK9 PCTP PCYOX1 PCYT1A PDAP1 PDCD10 PDCD11 PDCD2 PDCD2L PDCD4 PDCD5
PDCD6 PDCD6IP PDCD7 PDCL PDCL3 PDE11A PDE12 PDE2A PDE3B PDE4A PDE4B PDE4D PDE5A PDE6D PDE7A PDF PDHB PDHX PDIA4 PDIA5 PDIA6 PDK1 PDK2 PDK4 PDLIM1
PDLIM5 PDLIM7 PDP1 PDP2 PDPK1 PDRG1 PDS5B PDSS1 PDSS2 PDXDC1 PDXK PDZD2 PDZD7 PDZD8 PDZD9 PEAK1 PEBP1 PEBP4 PECR PEDS1-UBE2V1 PELI1 PELI2 PELI3 PELO PER1
PER2 PERM1 PEX1 PEX10 PEX11A PEX11B PEX13 PEX14 PEX16 PEX2 PEX26 PEX3 PEX39 PEX5 PEX7 PFAS PFDN1 PFDN5 PFKFB1 PFKFB2 PFKFB3 PFKL PFKM PFKP PFN2
PFN4 PGAM1 PGAM5 PGAP1 PGAP2 PGAP3 PGBD1 PGBD3 PGBD4 PGCKA1 PGD PGF PGGT1B PGLS PGM1 PGM2 PGM2L1 PGM3 PGP PGRMC2 PHACTR2 PHACTR4 PHAF1 PHAX PHB1
PHB2 PHC1 PHC2 PHETA1 PHF1 PHF11 PHF12 PHF13 PHF14 PHF20L1 PHF23 PHF3 PHF6 PHGDH PHIP PHKA1 PHKA2 PHKG2 PHLDB1 PHLPP1 PHLPP2 PHOSPHO1 PHOSPHO2 PHRF1 PHTF1
PHTF2 PHYH PHYHIP PHYKPL PI4KB PIAS4 PIBF1 PIDD1 PIERCE2 PIF1 PIGB PIGBOS1 PIGC PIGG PIGH PIGK PIGL PIGN PIGO PIGP PIGT PIGU PIGV PIGZ PIH1D1
PIH1D2 PIK3C2A PIK3C2B PIK3CA PIK3CD PIK3IP1 PIK3R1 PIK3R2 PIK3R4 PIKFYVE PILRA PILRB PIM2 PIN1 PIN4 PINK1 PINX1 PIP4K2B PIP4P2 PIP5K1A PIP5KL1 PIPOX PISD PITHD1 PITPNB
PITPNC1 PITPNM1 PITPNM2 PITPNM3 PITRM1 PITX2 PITX3 PIWIL4 PJA2 PJVK PKD1L2 PKD2 PKD2L1 PKD2L2 PKIB PKM PKMYT1 PKN3 PKNOX1 PKP1 PKP3 PKP4 PLA2G12A PLA2G15 PLA2G1B
PLA2G4A PLA2G4D PLA2G6 PLAAT3 PLAC8 PLAC9 PLAG1 PLAGL1 PLAGL2 PLAT PLAUR PLB1 PLBD2 PLCB1 PLCB2 PLCB3 PLCB4 PLCD3 PLCG1 PLCG2 PLCH1 PLCL1 PLCL2 PLCXD2 PLD1
PLD2 PLD3 PLEC PLEK2 PLEKHA1 PLEKHA3 PLEKHA6 PLEKHA7 PLEKHA8 PLEKHB2 PLEKHD1 PLEKHF2 PLEKHG1 PLEKHG2 PLEKHG4 PLEKHG5 PLEKHG6 PLEKHH1 PLEKHH2 PLEKHH3 PLEKHM1 PLEKHM3 PLEKHO2 PLGRKT PLIN1
PLIN3 PLK1 PLK2 PLK3 PLK4 PLOD3 PLPBP PLPP1 PLPP3 PLPP5 PLPP6 PLPPR2 PLRG1 PLS1 PLSCR1 PLSCR4 PLXDC1 PLXNA2 PLXNC1 PM20D2 PMAIP1 PMEL PMF1 PMP22 PMPCA
PMS1 PMS2 PMVK PNISR PNO1 PNP PNPLA4 PNPLA6 PNPLA7 PNPLA8 PNPO PNPT1 PNRC1 PNRC2 POC1A POC1B POC5 PODXL2 POFUT3 POFUT4 POGK POGLUT1 POGLUT2 POLA2 POLB
POLD1 POLD3 POLD4 POLDIP2 POLDIP3 POLE POLE2 POLE3 POLE4 POLG POLG2 POLH POLI POLK POLN POLR1A POLR1B POLR1C POLR1E POLR1H POLR2A POLR2B POLR2C POLR2E POLR2F
POLR2G POLR2I POLR2K POLR3A POLR3B POLR3C POLR3D POLR3E POLR3F POLR3G POLR3H POM121 POMK POMP POMT2 PON3 POP1 POP4 POP5 POPDC3 POR PORCN POT1 POU2AF1 POU2F1
POU2F3 POU6F1 POU6F2 PPA1 PPA2 PPARD PPCDC PPCS PPEF1 PPFIA1 PPFIA3 PPFIA4 PPFIBP1 PPFIBP2 PPHLN1 PPIA PPIB PPIC PPID PPIE PPIF PPIG PPIH PPIL2 PPIL3
PPIL4 PPIP5K2 PPM1B PPM1D PPM1F PPM1G PPM1H PPM1J PPM1L PPM1N PPME1 PPOX PPP1CA PPP1CB PPP1R10 PPP1R11 PPP1R12A PPP1R12B PPP1R14B PPP1R16A PPP1R18 PPP1R2 PPP1R35 PPP1R37 PPP1R3B
PPP1R3D PPP1R42 PPP1R8 PPP1R9A PPP2CA PPP2CB PPP2R1B PPP2R3A PPP2R3B PPP2R3C PPP2R5A PPP2R5B PPP2R5D PPP2R5E PPP3CA PPP3CB PPP3CC PPP4C PPP4R1 PPP4R3A PPP4R3B PPP5C PPP6C PPP6R1 PPP6R2
PPP6R3 PPRC1 PPT1 PPWD1 PRAC2 PRADC1 PRAF2 PRAG1 PRCD PRCP PRDM1 PRDM10 PRDM12 PRDM15 PRDM16 PRDM2 PRDM8 PRDX1 PRDX2 PRDX4 PRDX5 PRDX6 PREB PRELID1 PRELID3B
PREP PREPL PREX1 PRICKLE1 PRICKLE4 PRIM2 PRIMPOL PRKAA2 PRKAB1 PRKAB2 PRKACA PRKACB PRKAG1 PRKAG2 PRKAR1A PRKAR2A PRKCA PRKCD PRKCE PRKCH PRKCI PRKCSH PRKCZ PRKD2 PRKD3
PRKRA PRKRIP1 PRMT2 PRMT2IP PRMT3 PRMT5 PRMT7 PRMT9 PRND PRNP PRNT PROC PROCA1 PROCR PRORP PROS1 PROSER1 PROSER2 PROSER3 PROX2 PRPF18 PRPF19 PRPF38A PRPF39 PRPF40A
PRPF40B PRPF6 PRPF8 PRPS1 PRPSAP1 PRPSAP2 PRR12 PRR13 PRR14L PRR29 PRRC1 PRRC2A PRRC2C PRRG2 PRRG4 PRRT1B PRRT2 PRRT4 PRSS12 PRSS16 PRSS22 PRSS23 PRSS35 PRSS48 PRSS8
PRTN3 PRUNE1 PRUNE2 PRXL2A PRXL2C PSAP PSAT1 PSCA PSD PSD3 PSEN1 PSMA1 PSMA2 PSMA3 PSMA4 PSMA5 PSMA6 PSMA7 PSMB1 PSMB2 PSMB3 PSMB4 PSMB5 PSMB6 PSMB8
PSMB9 PSMC1 PSMC2 PSMC3 PSMC3IP PSMC4 PSMC5 PSMC6 PSMD11 PSMD12 PSMD14 PSMD2 PSMD3 PSMD5 PSMD6 PSMD8 PSMD9 PSME3 PSMF1 PSMG1 PSMG2 PSMG3 PSMG4 PSORS1C1 PSPC1
PSPH PSRC1 PSTK PTAR1 PTBP3 PTCD1 PTCD2 PTCD3 PTCH1 PTDSS1 PTEN PTGER2 PTGER4 PTGES PTGES2 PTGES3 PTGES3L PTGR1 PTGR2 PTGS2 PTK2B PTK6 PTK7 PTMS PTP4A1
PTP4A2 PTPA PTPDC1 PTPMT1 PTPN11 PTPN12 PTPN13 PTPN18 PTPN2 PTPN21 PTPN23 PTPN4 PTPN9 PTPRA PTPRE PTPRF PTPRG PTPRJ PTPRK PTPRN PTRH2 PTRHD1 PTS PTTG1IP PUM1
PUM2 PURB PURG PUS10 PUS3 PUS7 PUS7L PVR PWP1 PWWP2A PXK PXMP2 PXT1 PXYLP1 PYCR2 PYGB PYGO1 PYM1 PYROXD2 PYURF QKI QRICH1 QSOX1 QTRT1 R3HCC1
R3HDM2 RAB10 RAB11A RAB11FIP1 RAB11FIP2 RAB11FIP5 RAB13 RAB14 RAB17 RAB18 RAB19 RAB1A RAB1B RAB21 RAB23 RAB25 RAB26 RAB27A RAB27B RAB28 RAB29 RAB30 RAB31 RAB33B RAB35
RAB36 RAB37 RAB3D RAB3GAP2 RAB3IL1 RAB3IP RAB40B RAB4A RAB4B RAB5IF RAB6A RAB6C RAB7A RAB8A RABAC1 RABEP1 RABEP2 RABEPK RABGAP1 RABGAP1L RABGGTA RABGGTB RABIF RAC1 RAC2
RAC3 RACK1 RAD1 RAD17 RAD18 RAD21 RAD21L1 RAD23A RAD23B RAD50 RAD51 RAD51AP1 RAD51B RAD51C RAD51D RAD52 RAD54B RAD54L RAD9A RAD9B RADIL RAE1 RAF1 RAG1 RAI1
RAI14 RALA RALBP1 RALGAPA1 RALGAPB RALGPS1 RALY RAMAC RAMP1 RAN RANBP10 RANBP2 RANBP6 RANBP9 RANGRF RAP1GDS1 RAP2A RAP2B RAP2C RAPGEF2 RAPGEF6 RARS1 RARS2 RASA1 RASAL2
